Organism: Homo sapiens
Source: Harmonizome
gene-disease co-occurrence scores from text-mining biomedical abstracts

angiokeratoma circumscriptum: SLC2A1, FLT1, MMP9
dysbaric osteonecrosis: PGRMC1, PLG, APOA1, APOB, F3
  An ischemic bone disease the has_material_basis_in nitrogen embolization located_in bone. (Human Disease Ontology, DOID_0080018)
pseudopapilledema: JAG1, GATA3, IL1RN
  OMIM mapping confirmed by DO. [SN]. (Human Disease Ontology, DOID_1392)
brachydactyly-syndactyly syndrome: LPCAT3, CASD1, HOXD13, EIF6, EPHA7
  OMIM mapping confirmed by DO. [SN]. (Human Disease Ontology, DOID_0050689)
intestinal impaction: SERPINF2, PLG, SERPINC1, F3, F2
testicular fibroma: CD99, CD34
postsurgical hypothyroidism: TG, PTH, CD79A
tinea profunda: ALB
  A tinea corporis that results_in fungal infection located_in skin, has_material_basis_in Trichophyton mentagrophytes and results_in_formation_of subcutaneous abscesses. (Human Disease Ontology, DOID_13368)
pterygium: PCP2
  A fleshy mass of thickened conjunctiva that grows over part of the cornea usually from the inner side of the eyeball and causes a disturbance of vision. (BRENDA Tissue and Enzyme Source Ontology, BTO_0005180)
neonatal leukemia: KAT6A, EP300, TCN2, CREBBP, SH2D1A
ludwig's angina: OR4F29, F8
bullous retinoschisis: RS1
acute dacryocystitis: DCXR
diaper rash: OTC, CP, IL1A, ALPG, ALPP, ALPL
breast myofibroblastoma: CD34, CALD1, F8, ESR1
skin lipoma: ARHGEF1, APPL1, HMGA2, LDLR, PTEN
meningeal melanocytoma: ENO2, MLANA, MIB1, CDKN2A
prostate leiomyosarcoma: FNDC1, PLCB2, RASD1, AR
  A prostate sarcoma that is located_in the prostate. (Human Disease Ontology, DOID_5282)
mucinous cystadenofibroma: AFP
prostate lymphoma: MALT1, BIRC3, KLK3, CD5, ACP3
senile entropion: FOXD3, FLNA, LAX1
gastric ulcer: ATP12A, ATP4A
  A peptic ulcer of the gastric mucosa. (BRENDA Tissue and Enzyme Source Ontology, BTO_0002990)
encapsulated thymoma: CD38, SST, CD79A
calcaneonavicular coalition: PPP3R1
  OMIM mapping confirmed by DO. [LS]. (Human Disease Ontology, DOID_14762)
bacterial esophagitis: CD68, CD4
serous labyrinthitis: EPB41
  A labyrinthitits in which bacterial toxins invade the inner ear. It is the most common complication of acute or chronic middle ear infections. (Human Disease Ontology, DOID_1467)
axillary adenitis: CD79A, TNF
liver rhabdomyosarcoma: AFP
  A rhabdomyosarcoma and sarcoma of liver that are located_in the liver. (Human Disease Ontology, DOID_4047)
glaucomatocyclitic crisis: DYNLT1, HLA-C, MRAP, HLA-A
necrotizing gastritis: FTL, FTH1

Collection: DISEASES Text-mining Gene-Disease Association Evidence Scores
